# GO0006898 receptor mediated endocytosis

Organism: Homo sapiens
Source: miEAA, miRWalk GO mature

microRNAs (62):
- hsa-miR-3157-5p
- hsa-miR-7-5p
- hsa-miR-15b-5p
- hsa-miR-320a-3p
- hsa-miR-877-3p
- hsa-miR-10b-5p
- hsa-miR-19b-3p
- hsa-miR-16-5p
- hsa-miR-17-5p
- hsa-miR-23b-3p
- hsa-miR-99a-3p
- hsa-miR-193b-3p
- hsa-miR-548q
- hsa-miR-128-3p
- hsa-miR-122-5p
- hsa-miR-339-5p
- hsa-miR-191-5p
- hsa-miR-204-5p
- hsa-miR-9-5p
- hsa-miR-744-5p
- hsa-miR-149-5p
- hsa-miR-196a-5p
- hsa-miR-30a-5p
- hsa-miR-98-5p
- hsa-miR-335-5p
- hsa-miR-24-3p
- hsa-miR-18a-5p
- hsa-miR-196b-5p
- hsa-miR-29a-3p
- hsa-miR-296-3p
- hsa-miR-92b-3p
- hsa-miR-324-3p
- hsa-miR-93-5p
- hsa-let-7e-5p
- hsa-miR-503-5p
- hsa-miR-155-5p
- hsa-miR-100-5p
- hsa-miR-657
- hsa-miR-130a-3p
- hsa-miR-328-3p
- hsa-miR-375-3p
- hsa-miR-10a-5p
- hsa-miR-132-3p
- hsa-miR-26b-3p
- hsa-miR-421
- hsa-miR-1271-5p
- hsa-miR-331-3p
- hsa-miR-1-3p
- hsa-miR-4326
- hsa-miR-124-3p
- hsa-miR-130b-3p
- hsa-miR-26b-5p
- hsa-miR-29c-3p
- hsa-miR-615-3p
- hsa-miR-18a-3p
- hsa-miR-26a-5p
- hsa-miR-106b-5p
- hsa-let-7b-5p
- hsa-miR-423-3p
- hsa-miR-484
- hsa-miR-92a-3p
- hsa-miR-93-3p
